# ribonuclease inhibitor activity

Organism: Pseudomonas aeruginosa PAO1
Source: Gene Ontology annotations
Aspect: molecular function
Evidence codes: IEA electronic annotation

Binds to and stops, prevents or reduces the activity of ribonuclease.

Genes annotated directly (1):
- PA1772 (ribonuclease activity regulator protein RraA): enables, IEA

Identifier: GO:0008428
Synonyms: RNA nuclease inhibitor activity
Parent terms: is a nuclease inhibitor activity
